Organism: Mus musculus
Source: Gene Ontology annotations
Aspect: molecular function
Evidence codes: ISO sequence orthology

Genes annotated directly (1):
- Hmgcs1 (3-hydroxy-3-methylglutaryl-Coenzyme A synthase 1): enables, ISO

Further genes annotated to more specific terms (235):
2300002M23Rik, Acaca, Acacb, Acan, Acox1, Acox2, Acox3, Acoxl, Adh5, Adipoq, Agrn, Akr1c12, Akr1c13, Akr1c14, Akr1c18, Akr1c19, Akr1c20, Akr1c21, Akr1c6, Akr1cl, Alb, Aldh5a1, Alox5ap, Apoc1, Arhgdia,
Bcan, C1qbp, Castor1, Cd22, Cd33, Cd36, Cd44, Cemip, Cep104, Col11a1, Cps1, Crabp1, Crabp2, Cyp26a1, Cyp26b1, Cyp26c1, Cyp2w1, Cyp4a14, Cyp4f14, Cyp4f40, Dgat1, Dhfr, Dmbt1, Dmgdh, Egln1,
Egln2, Egln3, Epdr1, Fabp1, Fabp12, Fabp2, Fabp3, Fabp4, Fabp5, Fabp6, Fabp7, Fabp9, Fcna, Fcnb, Ffar1, Ffar4, Folr1, Folr2, Ftcd, Furin, Gad1, Gad2, Gclc, Gfra2, Gldc,
Glra1, Glra2, Glra3, Glra4, Glrb, Glud1, Glul, Gnmt, Got1, Got2, Gpr143, Gpr31b, Grhpr, Grik1, Grin1, Grin2a, Grin2b, Grin2c, Grin2d, Grin3a, Grin3b, Grm7, Gss, Gsta1, Gsta2,
Gsta3, Gsta5, Gstm7, Gstp1, Gstp2, Gstp3, Habp4, Hapln1, Hapln2, Hapln3, Hapln4, Hif1an, Hlcs, Hmbs, Hmgcl, Hmmr, Hnf4a, Hyal2, Id3, Igf2r, Impg1, Impg2, Insr, Itih1, Itih2,
L1cam, Layn, Lcn12, Lrat, Lyve1, Mag, Mdk, Mthfs, Mthfsl, Mtr, Napepld, Ncan, Nme2, Nod2, Nos2, Nos3, Nr1h4, Nr2f2, Nrtn, Ogfod1, Ogfod2, Ogfod3, P2rx1, P3h1, P3h2,
P3h3, P4ha1, P4ha2, P4ha3, P4htm, Pck1, Pcx, Pgd, Phyh, Pitpna, Pla2g1b, Plod1, Plod2, Plod3, Pmp2, Ppard, Pparg, Ppia, Prr7, Psap, Ptgds, Ptn, Pygl, Rara, Rars1,
Rbp1, Rbp2, Rbp7, Rida, Rtn4r, Rxra, Ryr2, Sardh, Scp2, Sele, Sell, Selp, Serpina5, Sesn1, Sesn2, Sesn3, Sh3glb1, Shmt1, Siglece, Siglecf, Siglecg, Siglech, Slc19a1, Slc1a1, Slc1a3,
Slc38a9, Slc6a6, Slc7a6, Snca, Srr, Stab1, Stab2, Stard5, Stx3, Susd5, Thnsl2, Tm4sf5, Tmem175, Tnfaip6, Tnfrsf11b, Tulp3, Tyms, Ubr1, Ubr2, Ucp1, Ugt1a1, Ugt1a2, Ugt1a5, Ugt1a7c, Ugt1a8,
Ugt1a9, Uros, Usp17la, Usp17lb, Usp17lc, Usp17ld, Usp17le, Vcan, Vdr, Yars2

GO term: organic acid binding
Binding to an organic acid, any acidic compound containing carbon in covalent linkage.
Identifier: GO:0043177
Parent terms: is a small molecule binding
Child terms with annotated genes: carboxylic acid binding (232); alkanesulfonate binding (2); suramin binding (2)
